dorsal root ganglion development
Homo sapiens, miEAA, miRPathDB GO Biological process mature

microRNAs (1):
hsa-miR-214-3p
